ZRANB3 (Homo sapiens): relations recorded in curated interaction databases

ZRANB3 interacts with CAMK2D (IntAct/BioGRID) [PMID 28514442, 33961781]; CD79B (IntAct/BioGRID) [PMID 28514442, 33961781]; COPS9 (BioGRID) [PMID 33961781]; CTLA4 (BioGRID) [PMID 33961781]; CUL2 (IntAct/BioGRID) [PMID 21145461]; DCAF15 (BioGRID) [PMID 31452512]; DNAJA2 (BioGRID) [PMID 33961781]; FGF12 (BioGRID) [PMID 33961781]; FTL (BioGRID) [PMID 33961781]; H3-7 (BioGRID) [PMID 30021884]; H3C13 (IntAct) [PMID 30021884]; H3C14 (IntAct) [PMID 30021884]; H3C15 (IntAct) [PMID 30021884]; HDGFL3 (BioGRID) [PMID 33961781]; HECW2 (BioGRID) [PMID 24163370]; IMPDH1 (IntAct/BioGRID) [PMID 28514442, 33961781]; ISLR (IntAct/BioGRID) [PMID 26186194, 28514442, 33961781]; KPNA4 (IntAct/BioGRID) [PMID 35044719]; LAMP3 (IntAct/BioGRID) [PMID 28514442, 33961781]; MCM3 (IntAct) [PMID 22759634]; MCM4 (IntAct) [PMID 22759634]; MCM7 (IntAct) [PMID 22759634]; MGARP (BioGRID) [PMID 33961781]; MYC (IntAct) [PMID 35044719]; PCNA (IntAct/BioGRID) [PMID 22759634, 24958773].
ZRANB3 interacts with PIPSL (BioGRID) [PMID 33961781]; PRKN (BioGRID) [PMID 35256949]; PTGES3 (BioGRID) [PMID 33961781]; RAMP2 (BioGRID) [PMID 33961781]; SLC31A1 (BioGRID) [PMID 33961781]; TIGIT (BioGRID) [PMID 33961781]; TPCN2 (IntAct/BioGRID) [PMID 28514442, 33961781]; TRIM25 (BioGRID) [PMID 29117863]; UBC (IntAct/BioGRID) [PMID 22759634, 32009145]; ZRANB1 (BioGRID) [PMID 35944360].